Organism: Homo sapiens
Source: miEAA, NPInter mature

microRNAs (11):
hsa-miR-1271-3p, hsa-miR-182-3p, hsa-miR-3167, hsa-miR-33a-3p, hsa-miR-33b-3p, hsa-miR-3529-5p, hsa-miR-375-3p, hsa-miR-495-3p, hsa-miR-5688, hsa-miR-876-5p, hsa-miR-96-5p

microRNA set: NONHSAG016604
